# CRX (cone-rod homeobox)

Organism: Homo sapiens
Source: ChEA3 tissue library, osteoblast
Content: genes co-expressed with the factor in samples of this tissue

Co-expressed genes (300):
ZNF556, GNRHR2, NANOG, CYSLTR1, CFAP54, CA5A, RASEF, AL353898.1, REXO1L1P, ASTN2, VAV1, SLC4A5, KPNA5, FGD2, RP11-308D16.2, FCRL2, AL691477.1, IZUMO2, KCNJ5, SPP2, TMPRSS3, CTD-2521M24.4, GYG2P1, CFAP74, RP11-331G2.6,
CD300LG, ELOCP33, CFAP97D1, RP11-804M7.1, KIAA1328, KLHL6, KLK10, HP, SLC24A4, FAM221A, EPHA10, LILRA2, AC156455.2, KIF1C, HRG, NOS1, TMEM182, CES3, GPR142, SLC36A2, GFI1B, HERC2P8, RP11-402K9.1, FAM241A, RP11-10O17.1,
SGSM1, A2ML1, RP11-586D19.1, LRRTM4, DNAH9, FCAR, USP17L27, USP17L28, USP17L29, USP17L30, GOLGA6L2, CTB-88F18.2, PGA3, IGHV3OR16-13, NIFKP8, MC2R, PRSS40A, PRND, USP17L22, RP11-398A8.1, NLRP12, RP11-748L13.2, RP11-153I24.5, ZC3H11D, SLC27A5,
RP4-569D19.5, ACBD7, CDC42BPG, FAM231C, AC002486.2, AKIRIN2P1, IGKV1OR22-1, IPPKP1, ROCK1P1, AC009299.4, PADI6, SRRM4, MGC2752, ATP1A4, INGX, CTD-2022H16.1, MTND4P11, RP11-69A21.2, DUX4L17, MTND4P8, AC073065.3, PCSK5, BEND2, KIR2DL4, ZAN,
HERC2P5, SPN, FUT6, PIGR, RP11-22N12.2, HAMP, CD3D, CH17-53B9.4, OR7E25P, VN2R3P, CNN2P3, KRTAP12-1, OTOP3, KRT18P1, OR7E41P, OR8B2, RP11-560A7.1, RP11-822E23.5, OR11H1, AC010518.3, AC011515.2, AC012497.2, AC073143.1, AC092646.1, AC093698.4,
AC103563.7, AC114755.2, AC130464.1, ACTR3BP3, ADAM6, AF238378.7, AGGF1P7, AL133247.3, AP000351.4, AP000563.2, AP000641.1, ARL2BPP7, ATP5MC1P1, BIRC8, BTF3P15, C1QL1P1, CARTPT, CCT4P1, CEACAMP3, CH17-118O6.4, CLEC6A, CLRN2, CMB9-14B22.1, CNOT7P2, CTB-23I7.2,
CTB-31C7.3, CTD-2014N11.2, CYP2AC1P, CYP4F10P, EXOGP1, FABP3P2, FAM166AP7, FCF1P6, FGF3, FGFR3P5, FOXR2, FTH1P14, GEMIN8P2, GHC-1077H7.2, GP9, GU182343.1, HIGD1AP10, HMGB3P19, IFNL2, IGHV3-13, IGHV3-33-2, IGHV3-53, IGHV4-4, IGHVII-1-1, IGHVII-33-1,
IGHVIII-25-1, IGHVIII-67-3, IGKV1D-32, IGKV1OR2-118, IGKV2-30, IGKV2D-29, IGKV3D-11, IGKV3OR2-5, IGLJ5, IGLV1-40, IGLV3-24, IGLV7-43, JKAMPP1, KB-1247B1.1, KB-288A10.17, KRTAP21-3, KRTAP3-4P, LARP7P4, LCE1A, LL0XNC01-177E8.2, LL22NC03-23C6.15, LSM6P2, LYPLA1P1, MAGEB5, MAS1L,
MED15P3, MED28P8, MTCO2P29, MTCO2P5, MTND3P9, NPBWR2, OR10D4P, OR10S1, OR11K2P, OR12D1, OR2L8, OR4C9P, OR4E2, OR52N5, OR5AR1, OR6C71P, OR6K2, OR6M3P, OR7E10P, OR7E140P, OR8C1P, OR8H1, OR8I4P, PABPC1L2B, PEBP1P3,
PRAMEF32P, PRAMEF5, PRM2, PTCD2P1, PYY3, RAC1P7, RBM43P1, RP1-154J13.3, RP1-203C2.4, RP1-20I3.3, RP1-215K18.4, RP1-276J11.3, RP1-298M8.1, RP11-101E19.8, RP11-1109M24.15, RP11-1118M6.2, RP11-1137G4.4, RP11-124D2.1, RP11-1315F8.2, RP11-1325J9.1, RP11-133L14.2, RP11-137P24.5, RP11-159H10.4, RP11-168J5.2, RP11-169E6.3,
RP11-1E11.2, RP11-218E15.1, RP11-245G13.1, RP11-298E10.1, RP11-312J18.7, RP11-313I2.13, RP11-323K10.1, RP11-344N17.9, RP11-351E7.2, RP11-359P18.1, RP11-359P18.7, RP11-38O23.7, RP11-401G5.1, RP11-419C19.3, RP11-444K7.8, RP11-457K10.2, RP11-463J7.1, RP11-478H13.4, RP11-498M14.1, RP11-517A5.6, RP11-520P18.1, RP11-548K12.12, RP11-561G1.3, RP11-578F21.13, RP11-585F1.8,
RP11-5N11.1, RP11-684B20.1, RP11-702L6.1, RP11-747H7.1, RP11-767C6.1, RP11-787P24.4, RP11-791G16.5, RP11-810K23.6, RP11-812D23.1, RP11-863N1.4, RP11-960H2.1, RP13-526J3.1, RP13-93L13.1, RP5-965K10.3, RP6-166C19.14, RPEP2, RPL21P12, RPL31P13, RPL31P40, RPL31P56, RPL39P31, RRM2P4, SIGLEC21P, SIGLEC27P, SLC9B1P3
